Organism: Homo sapiens
Source: Harmonizome dataset ClinVar Gene-Phenotype Associations 2025
Set type: phenotype
Association: gene-phenotype associations by crowd-sourced curation
Measurement: genetic association by literature curation

Genes (8):
- ADAMTSL4 (ADAMTS like 4)
- SMAD6 (SMAD family member 6)
- FGFR2 (fibroblast growth factor receptor 2)
- ALX4 (ALX homeobox 4)
- ETF1 (eukaryotic translation termination factor 1)
- MSX2 (msh homeobox 2)
- FGFR3 (fibroblast growth factor receptor 3)
- ZIC1 (Zic family zinc finger 1)

Gene set: Craniosynostosis
A synostosis that results_in premature fusion located_in skull. (Human Disease Ontology, DOID_2340)
Link: https://www.ncbi.nlm.nih.gov/medgen/1163
